Structure: autopod skin
Species: Mus musculus
Database: Alliance of Genome Resources curated wild-type expression
Identifier: EMAPA:32723
Parent terms: part of autopod; part of limb skin
Child terms with annotated genes: hand skin (31); foot skin (54); limb interdigital region skin (3); digit skin (38)
Aspect: anatomical structure

Genes expressed here (5):
- Bhlha9 (basic helix-loop-helix family, member a9): (TS22, knock-in reporter) PMID:24852374; (TS22, RNA in situ) PMID:24852374; 1 more
- Krt8 (keratin 8): (TS28, immunohistochemistry) PMID:24717433
- Lypd3 (Ly6/Plaur domain containing 3): (TS27, immunohistochemistry) PMID:21339181; (TS23, immunohistochemistry) PMID:21339181; 5 more
- Serpina5 (serine (or cysteine) peptidase inhibitor, clade A, member 5): (TS24, immunohistochemistry) PMID:20229239
- Sts (steroid sulfatase): (TS24, RNA in situ) PMID:9348204

Further genes annotated to more specific terms (83):
Akr1a1, Asprv1, Atp1a1, Atp6v1b1, Avil, Axin2, Bambi, Bmp4, Bmp5, Bmp7, C130021I20Rik, Calca, Cdh2, Ceacam1, Col12a1, Col1a1, Daam2, Dlx5, Ecm1, En1, Ext1, Foxi3, Fras1, Frem1, Fzd6,
Gas1, Gdf10, Gfra1, Gfra2, Glis1, Has1, Has2, Has3, Hmgn1, Hoxa13, Hoxc13, Irs2, Ivl, Krt10, Krt14, Krt5, Krt6b, Krt86, Lgr6, Limk1, Lmx1b, Loricrin, Matn1, Matn2, Msx1,
Msx2, Ngf, Notch1, Ntn1, Pde8b, Pof1b, Ppp1r1a, Pqbp1, Prdm1, Prmt1, Prr5l, Prrx2, Ptn, Runx2, S100b, Sall1, Sbsn, Sdc1, Shc4, Spry1, Spry2, Spry4, Stc1, Stx18, Tac1,
Tbx3, Tcf7l1, Tpm1, Tubb3, Wnt10b, Wnt11, Zfhx4, Zfp704
